GO term: chorismate biosynthetic process
Species: Arabidopsis thaliana
Database: Gene Ontology annotations
Description: The chemical reactions and pathways resulting in the formation of the unsymmetrical ether derived from phosphoenolpyruvate and 5-phosphoshikimic acid formed as an intermediate in the biosynthesis of aromatic amino acids and many other compounds.
Identifier: GO:0009423
Synonyms: chorismate anabolism; chorismate biosynthesis; chorismate formation; chorismate synthesis; shikimate pathway
Parent terms: is a dicarboxylic acid biosynthetic process; is a chorismate metabolic process
Aspect: biological process
Evidence codes: IBA biological aspect of ancestor; IDA direct assay; IEA electronic annotation; IMP mutant phenotype

Genes annotated directly (5):
- AT5G66120 (3-dehydroquinate synthase): involved in, IEA
- DHS1 (3-deoxy-D-arabino-heptulosonate 7-phosphate synthase 1): acts upstream of or within, IDA PMID:12177500 | involved in, IBA; IEA
- SK1 (shikimate kinase 1): involved in, IEA
- AT2G45300 (RNA 3'-terminal phosphate cyclase/enolpyruvate transferase, alpha/beta): acts upstream of or within, IMP PMID:3481024 | involved in, IBA; IEA
- SK2 (shikimate kinase 2): involved in, IEA

Genes annotated directly: involved in, IBA; IEA (5):
AT1G48860, MEE32, EMB1144, AT1G22410, DHS2
